Disease: Isolated Microphthalmia with Coloboma
Species: Homo sapiens
Database: Rat Genome Database disease ontology annotations
Identifier: DOID:9002642
Parent terms: is a isolated microphthalmia; is a coloboma
Child terms with annotated genes: Microphthalmia/Coloboma 10 (1); Isolated Microphthalmia with Coloboma 6 (2); Microphthalmia/Coloboma 9 (1); Microphthalmia/Coloboma 7 (1); Isolated Microphthalmia with Coloboma 5 (1); Isolated Microphthalmia with Coloboma 3 (1); Microphthalmia/Coloboma 12 (1); Microphthalmia/Coloboma 11 (1); Microphthalmia/Coloboma 13 (1)
Evidence codes: IAGP association of genotype and phenotype

Genes annotated directly (2):
- STRA6 (signaling receptor and transporter of retinol STRA6): IAGP PMID:21901792
- C12orf57 (chromosome 12 open reading frame 57): IAGP from ClinVar PMID:21937992

Further genes annotated to more specific terms (10):
- ABCB6 (ATP binding cassette subfamily B member 6 (LAN blood group))
- FZD5 (frizzled class receptor 5)
- GDF3 (growth differentiation factor 3)
- GDF6 (growth differentiation factor 6)
- NHEJ1 (non-homologous end joining factor 1)
- PAX6 (paired box 6)
- RBP4 (retinol binding protein 4)
- SHH (sonic hedgehog signaling molecule)
- TENM3 (teneurin transmembrane protein 3)
- VSX2 (visual system homeobox 2)
